GO term: histone H4K16 deacetylase activity, hydrolytic mechanism
Species: Bos taurus
Database: Gene Ontology annotations
Description: Catalysis of the reaction: histone H4 N6-acetyl-L-lysine (position 16) + H2O = histone H4 L-lysine (position 16) + acetate. This reaction represents the removal of an acetyl group from lysine at position 16 of the histone H4 protein.
Identifier: GO:0034739
Synonyms: histone deacetylase activity (H4-K16 specific); histone H4-K16 deacetylase activity
Parent terms: is a histone H4K deacetylase activity; is a histone deacetylase activity, hydrolytic mechanism
Aspect: molecular function
Evidence codes: IEA electronic annotation

Genes annotated directly (1):
- HDAC9 (histone deacetylase 9): enables, IEA
